Organism: Mus musculus
Source: miEAA, miRTarBase mature

microRNAs (17):
mmu-miR-122-5p, mmu-miR-883b-3p, mmu-miR-3089-5p, mmu-miR-5133, mmu-miR-3471, mmu-miR-3961, mmu-miR-493-3p, mmu-miR-3475-3p, mmu-miR-883a-3p, mmu-miR-3077-3p, mmu-miR-3106-5p, mmu-miR-1194, mmu-miR-24-3p, mmu-miR-3068-5p, mmu-miR-3473c, mmu-miR-546, mmu-miR-5114

microRNA set: Ggps1
